Breech Presentation
Homo sapiens, Harmonizome dataset DisGeNET Gene-Phenotype Associations

A position of the fetus at delivery in which the fetus enters the birth canal with the buttocks or feet first. (Human Phenotype Ontology, HP_0001623)

Link: https://www.disgenet.org/browser/0/1/0/C0006157
Set type: phenotype
Association: gene-phenotype associations curated from genetic association studies
Measurement: genetic association by data aggregation from genome-wide association and other genetic association studies

Genes (29):
- COL1A1 (collagen type I alpha 1 chain)
- ACTA1 (actin alpha 1, skeletal muscle)
- UBA5 (ubiquitin like modifier activating enzyme 5)
- DHCR7 (7-dehydrocholesterol reductase)
- KBTBD13 (kelch repeat and BTB domain containing 13)
- LMOD3 (leiomodin 3)
- NEB (nebulin)
- ANTXR2 (ANTXR cell adhesion molecule 2)
- KLHL41 (kelch like family member 41)
- PEX1 (peroxisomal biogenesis factor 1)
- HNRNPK (heterogeneous nuclear ribonucleoprotein K)
- DYNC1H1 (dynein cytoplasmic 1 heavy chain 1)
- OPA1 (OPA1 mitochondrial dynamin like GTPase)
- SLC26A2 (solute carrier family 26 member 2)
- TPM3 (tropomyosin 3)
- MYPN (myopalladin)
- SHPK (sedoheptulokinase)
- TRIM8 (tripartite motif containing 8)
- COL1A2 (collagen type I alpha 2 chain)
- TPM2 (tropomyosin 2)
- MYH3 (myosin heavy chain 3)
- GNAS (GNAS complex locus)
- TBCK (TBC1 domain containing kinase)
- MKS1 (MKS transition zone complex subunit 1)
- ORC1 (origin recognition complex subunit 1)
- H3-3A (H3.3 histone A)
- CRTAP (cartilage associated protein)
- KLHL40 (kelch like family member 40)
- GALC (galactosylceramidase)
